DGIdb Drug Targets 2026
Organism: Homo sapiens
Source: Harmonizome
Sets of proteins targeted by drugs by data aggregation

TPP1 (CERLIPONASE ALFA)
FDPS (DIPHOSPHORIC ACID; An acyclic phosphorus acid anhydride obtained by condensation of two molecules of phosphoric acid. (Chemical Entities of Biological Interest Ontology, CHEBI_29888))
ENPP1 (ENPP1 INHIBITOR 29F)
MRPL36, RPSA (CAPREOMYCIN SULFATE)
PPARG (EFATUTAZONE DIHYDROCHLORIDE)
MYC (AMINOPTERIN)
FFAR4 (COMPOUND A [PMID 24997608])
HTR4, DRD2, CYP2D6 (CLEBOPRIDE)
HRH1 (EMEDASTINE DIFUMARATE)
HMGB1 (SULFURIC ACID)
LPAR1 (BRP-LPA)
FOLH1, KLK3 (CAPROMAB PENDETIDE)
CHRNA6 ([125I]Α-CONOTOXIN MII)
PTHLH (CAL)
PROKR2, PROKR1 (PROKINETICIN-2Β)
HTR1A, DRD2 (MAZAPERTINE SUCCINATE)
PIP4K2C, PIKFYVE (RMC-113)
UTS2R ([PEN5]U-(4-11) (HUMAN))
CTDSP1, POLH, POLI, KDM4A (CEFUROXIME SODIUM)
RXFP2 ((DES 1-8) A-CHAIN INSL3 ANALOGUE)
P2RY1 (PFIZER COMPOUND 11 [PMID:18445527])
PLAU, PLG, F2 (WX-UK1)
CACNG1, CACNA2D1, CBX1, GMNN (LERCANIDIPINE)
LPAR3 (Α-FLUOROMETHYLENEPHOSPHONATE)
TACR2, RECQL (MEN 10376)
GLP1R (COMPOUND 73 [PMID: 40167442])
CA9 (GAMMA-VALEROLACTONE; A butan-4-olide that is dihydrofuran-2(3H)-one substituted by a methyl group at position 5. It has been found in the urine samples of humans exposed to n-hexane. (Chemical Entities of Biological Interest Ontology, CHEBI_48569))
OCA2 (TENOFOVIR DISOPROXIL MALEATE)
INHBE (STM 434)
CSF3, CSF3R (EFBEMALENOGRASTIM ALFA)
